thiamine binding
Candida albicans SC5314, Gene Ontology annotations

Binding to thiamine (vitamin B1), a water soluble vitamin present in fresh vegetables and meats, especially liver.

Identifier: GO:0030975
Synonyms: thiamin binding; vitamin B1 binding
Parent terms: is a vitamin binding; is a cation binding; is a alcohol binding; is a heterocyclic compound binding; is a sulfur compound binding
Aspect: molecular function
Evidence codes: IEA electronic annotation

Genes annotated directly (1):
- CAALFM_C503840WA (thiamine diphosphokinase): enables, IEA
